Organism: Bos taurus
Source: Gene Ontology annotations
Aspect: biological process
Evidence codes: IBA biological aspect of ancestor; IEA electronic annotation; IMP mutant phenotype

Genes annotated directly (4):
- IGFBP3 (insulin like growth factor binding protein 3): involved in, IEA
- IGFBP5 (insulin like growth factor binding protein 5): involved in, IEA
- NOS3 (nitric oxide synthase 3): involved in, IMP PMID:9843699
- STAT3 (signal transducer and activator of transcription 3): involved in, IBA; IEA

Genes annotated directly: involved in, IBA (7):
- PRLH (prolactin releasing hormone)
- STAT5A (signal transducer and activator of transcription 5A)
- STAT2 (signal transducer and activator of transcription 2)
- STAT6 (signal transducer and activator of transcription 6)
- AKT1 (AKT serine/threonine kinase 1)
- STAT5B (signal transducer and activator of transcription 5B)
- REG3A (regenerating islet-derived 3 alpha)

Further genes annotated to more specific terms (134):
A1BG ACE ACTN2 ADIPOQ AGT AGTR1 AGTR2 AGTRAP AHCYL1 AKT2 BCAR3 BGLAP C2CD5 CA2 CAMK2A CAV2 CELA2 CPEB2 CREB1 CRHR1 CRY1 CRY2 CSF2RA CSN1S1 CSN1S2
CYP11A1 CYP11B1 EDN1 EDNRA EIF6 EPRS1 F1MU47 FER FOXC2 FOXO1 GCG GCGR GH1 GHR GHRHR GLP1R GLP2R GNAS GNRHR GOT1 GPER1 GPLD1 GPR173 GRB14 GRB2
GSK3A GSK3B HDAC9 HRAS IGF1 IGF1R IGF2 IGFBP2 INHBB INPP5K INS INSIG1 INSIG2 INSR INSRR IRS1 IRS2 IRS4 JAK1 JAK2 JAK3 KAT2B KCNQ1 LEP LHCGR
LOC787628 LPIN3 MAPK3 MAPKAP1 MAS1 MGARP MTCL2 MTOR NDEL1 NR4A1 NR4A2 NR4A3 OGT OTOP1 PCK1 PCK2 PDK2 PDPK1 PIK3CA PIK3R1 PIK3R2 PIK3R3 POMC POU4F2 PPARG
PRKACA PRKAR1A PRKCD PRKCI RAB13 RAB31 RAB8A RAF1 RB1 RELA RETN ROCK1 RPS6KB1 SHC1 SIRT1 SLC25A33 SLC27A1 SLC2A1 SLC2A4 SLC30A10 SLC39A14 SOCS7 SRC SYAP1 TBC1D4
TCF12 TGFBR3 TRIB3 TRIM16 TSHR TYK2 USF1 XBP1 ZDHHC7

GO term: response to peptide hormone
Any process that results in a change in state or activity of a cell or an organism (in terms of movement, secretion, enzyme production, gene expression, etc.) as a result of a peptide hormone stimulus. A peptide hormone is any of a class of peptides that are secreted into the blood stream and have endocrine functions in living animals.
Identifier: GO:0043434
Synonyms: response to peptide hormone stimulus; response to polypeptide hormone stimulus
Parent terms: is a response to hormone; is a response to nitrogen compound; is a response to oxygen-containing compound
Child terms with annotated genes: response to insulin (82); response to glucagon (9); response to luteinizing hormone (4); response to corticotropin-releasing hormone (4); response to growth hormone (19); cellular response to peptide hormone stimulus (118); response to gonadotropin-releasing hormone (4); response to thyrotropin-releasing hormone (1); response to melanocyte-stimulating hormone (1); response to angiotensin (15)
